microRNA set: GO0030148 sphingolipid biosynthetic process
Species: Mus musculus
Database: miEAA, miRWalk GO mature

microRNAs (7):
- mmu-miR-30e-5p
- mmu-miR-124-3p
- mmu-miR-301b-3p
- mmu-miR-122-5p
- mmu-miR-19b-3p
- mmu-miR-297a-5p
- mmu-miR-15a-5p
